Organism: Drosophila melanogaster
Source: FlyEnrichr library GO Biological Process GeneRIF Predicted zscore
Set type: genes predicted for the term from their co-expression with genes already linked to it

Genes (31):
- Akt (Akt kinase)
- cmet (CENP-meta)
- Cul4 (Cullin 4)
- Dcr-1 (Dicer-1)
- dos (daughter of sevenless)
- emb (embargoed)
- fs(1)Yb (female sterile (1) Yb)
- Ge-1 (Ge-1)
- Klp61F (Kinesin-like protein at 61F)
- kuz (kuzbanian)
- loco (locomotion defects)
- Madm (MLF1-adaptor molecule)
- Map205 (Microtubule-associated protein 205)
- mei-41 (meiotic 41)
- mst (misato)
- ncd (non-claret disjunctional)
- Nup154 (Nucleoporin 154kD)
- Nup98-96 (Nucleoporin 98-96kD)
- pav (pavarotti)
- pds5 (precocious dissociation of sisters 5)
- pnr (pannier)
- pnt (pointed)
- RNaseZ (Ribonuclease Z)
- scny (scrawny)
- SMC1 (Structural maintenance of chromosomes 1)
- Spc105R (Spc105-related)
- step (steppke)
- Sym (Symplekin)
- trr (trithorax-related)
- Vang (Van Gogh)
- yata (yata)

Gene list: oocyte morphogenesis (GO:0048601)
